PD011418
Homo sapiens, Probes & Drugs

Targets (6):
- AMPC: biochemical pActivity 6.2
- GAA (alpha glucosidase): biochemical pActivity 4.5
- GLA (galactosidase alpha): biochemical pActivity 4.3
- KDM4E (lysine demethylase 4E): biochemical pActivity 4.85
- MAPT (microtubule associated protein tau): biochemical pActivity 4.7
- RORC (RAR related orphan receptor C): biochemical pActivity 4.45
